Disease: FETAL AKINESIA, RESPIRATORY INSUFFICIENCY, MICROCEPHALY, POLYMICROGYRIA, AND DYSMORPHIC FACIES
Species: Rattus norvegicus
Database: Rat Genome Database disease ontology annotations
Description: This is an autosomal recessive syndrome characterized by hypotonia in utero resulting in fetal akinesia with generalized joint contractures and arthrogryposis at birth. Affected newborns have severe respiratory insufficiency and significant dysmorphic facial features.
Identifier: DOID:9001804
Synonyms: FARIMPD
Parent terms: is a polymicrogyria; is a microcephaly; is a respiratory failure; is a movement disease; is a Facies
Evidence codes: ISO sequence orthology

Genes annotated directly (1):
- Atp1a2 (ATPase Na+/K+ transporting subunit alpha 2): ISO from OMIM; ISO from ClinVar PMID:15159495
